Organism: Homo sapiens
Source: Harmonizome dataset COSMIC Cell Line Gene Mutation Profiles
Set type: cell line
Association: gene-cell line associations by mutation of gene in cell line
Measurement: gene mutation by data aggregation

Genes (823):
A1BG, ABCA6, ABCA7, ABCB1, ABCC5, ACAA1, ACACA, ADAM10, ADAMTS2, ADAMTS8, ADARB1, ADARB2, ADCY10, ADCY3, ADCY8, ADGRG4, AGBL1, AGPAT3, AIDA, AIM2, AKAP3, AKAP6, AKR1B10, AKR1B15, AKR1C4,
AKT2, ALDH18A1, ALG1L1P, ALS2CL, AMIGO1, ANAPC1, ANKRD30A, ANKRD30BL, ANKRD36, ANO2, APOBR, APOL4, AREL1, ARHGAP32, ARHGAP39, ARHGEF1, ARHGEF17, ARHGEF2, ARHGEF5, ARID1A, ARL11, ASCL4, ASH1L, ATMIN, ATP1A2,
ATP1A4, ATP8B2, B3GAT1, B4GALT5, BBOX1, BBS1, BBS12, BCL11B, BHLHA15, BLK, BLTP3A, BNIPL, BPI, BRDT, BRIP1, BTBD19, BTBD6, CABIN1, CACNA1S, CACNA2D1, CACNG8, CALCR, CALCRL, CALN1, CAND2,
CAPN12, CAPSL, CARD6, CASP2, CASZ1, CATSPERT, CCDC191, CCDC40, CCDC88A, CCSER2, CD200R1, CD3E, CDC37P1, CDC45, CDH23, CDH7, CDHR2, CEBPE, CELA3B, CELSR1, CEP162, CEP164, CEP63, CFI, CHERP,
CHN2, CHRNA2, CHSY3, CIAO1, CIP2A, CIT, CIZ1, CLCA4, CLCNKA, CLDN8, CLEC2A, CLIP1, CMPK1, CMTR2, CNGA2, CNTNAP4, COG1, COG5, COL12A1, COL19A1, COL20A1, COL22A1, COL24A1, COL4A6, COL5A1,
COL6A3, COL7A1, COL9A1, COPS6, CPNE8, CPOX, CRIM1, CRISP3, CRP, CSMD2, CTNNA1, CTNND2, CTPS1, CTSK, CTSV, CTTN, CUL7, CXCR5, CYB5D2, CYC1, CYP11B1, CYP51A1, CYSLTR1, CYSLTR2, DCAF4,
DCST2, DCTN1, DENND4A, DERL3, DHRS1, DHX32, DHX57, DHX9, DIAPH2, DIDO1, DIO3, DIS3, DISP2, DLD, DLGAP2, DLX2, DNAH10, DNAH5, DNAI4, DNAJA4, DNAJB13, DNAJC13, DOCK10, DOCK4, DOCK7,
DSP, DST, DUOX1, DUS3L, DVL2, DYNC2I1, DYNLRB1, DYSF, DZIP1L, EFCAB3, EIF2B1, EIF4A1, EIF4A3, EIF5B, ELMO3, ELMOD3, ELOA, EMILIN2, EML2, EML3, EML5, EP400P1, EPB41L3, EPHA1, EPYC,
ERC2, ERLEC1, ESF1, EXOC5, F8, FAM120A, FAM13C, FAM161A, FAM193A, FAM27E5, FAM3B, FAM90A20, FANCD2, FANCM, FARS2, FAT4, FBLN2, FBN1, FBXO9, FBXW8, FCGBP, FCHO1, FCRL1, FHAD1, FHOD3,
FKBP3, FLG, FMN2, FNDC1, FOXH1, FOXL2, FOXP4, FRAS1, FRG2C, FSIP2, FUT8, GABRB2, GABRB3, GAD2, GAL3ST4, GALNT4, GATA4, GBF1, GBP7, GCNT1, GCNT3, GDPD4, GFRA3, GHR, GJC3,
GLG1, GLOD4, GLT1D1, GLYATL1, GLYATL3, GNAS, GNE, GORASP2, GPR156, GPR179, GPR61, GPRASP2, GRAMD1B, GRB7, GREB1L, GRIA1, GRIP1, GRK6, GTF2E1, GTF3C5, GTSE1, GUCY1B1, GUCY2D, H1-5, H2AC16,
H2BC4, HABP2, HAS3, HBS1L, HCLS1, HDAC10, HDAC9, HELQ, HELZ2, HFM1, HINT3, HLA-C, HLF, HMCN1, HMGXB3, HNRNPCL1, HNRNPUL2, HORMAD1, HRH3, HTT, HYDIN, ICOS, IFNA1, IFT27, IGF1R,
IGFALS, IGFLR1, IL1RAPL2, ILDR1, IMPG1, IMPG2, INO80, INSC, ITGB5, ITGB6, ITIH2, ITIH5, ITPR1, JMJD7-PLA2G4B, JUN, KAT6A, KATNIP, KCNC2, KCNC4, KCNG1, KCNH3, KCNK18, KCNQ2, KCTD2, KIAA1671,
KIF1A, KIF2B, KIF4B, KIFBP, KIRREL2, KLHL22, KLHL25, KLHL27, KNG1, KPNA6, KRT71, KRT82, KRTAP21-1, KRTAP6-2, KTN1, LAMA2, LAMA3, LAMA4, LAMA5, LAMC2, LARS1, LAT, LCA5L, LCP2, LENG9,
LIFR, LIG3, LIG4, LILRA4, LIPC, LMOD3, LPP, LRBA, LRIF1, LRP1B, LRP4, LRP5L, LRRC10, LRRC37A3, LRRC52, LRRIQ3, LRRIQ4, LRRTM2, LSAMP, LTBP1, LUC7L3, LZTS3, MACF1, MAGEB3, MAGEC1,
MAP3K11, MAPK14, MAPRE2, MAPT, MARCHF1, MAST3, MBD6, MED15, MEGF10, MEGF8, MGAM, MIA2, MICAL2, MIDN, MLNR, MMP26, MRM1, MRPL45, MRPS7, MSH4, MSH6, MSRB1, MST1, MTFR1, MTG2,
MTHFD1L, MTR, MTRF1, MTRR, MUC16, MUC17, MUC4, MYB, MYH15, MYH3, MYH4, MYLK, MYNN, MYO18B, MYO3A, MYO5A, MYOM3, NAA15, NAB1, NBEAL1, NBR2, NCAM2, NCAN, NCAPD2, NCSTN,
NEFM, NELL2, NFATC1, NFIA, NFX1, NHSL1, NIPAL2, NKD2, NLRC5, NLRP12, NLRP3, NLRP4, NOS1, NPAS3, NPC1, NPRL3, NRDC, NRIP1, NRXN3, NSD1, NTNG1, NUBP1, NUDT12, NUF2, NUP155,
NUTM2B, OBSCN, OBSL1, OCLN, OR10AG1, OR10J1, OR10R2, OR1A2, OR1S1, OR2B11, OR2L13, OR2L8, OR2M5, OR2M7, OR2T33, OR2T4, OR2V2, OR4A47, OR51Q1, OR5AP2, OR5B12, OR5K1, OR5M8, OR6B1, OR8B12,
OR8H3, OTX2, PABPC5, PADI3, PAPPA, PAPSS1, PARD3, PARD6B, PARP6, PATL1, PAX1, PCDH10, PCDH7, PCDHB13, PCDHB8, PCDHGA3, PDE1A, PDE3A, PDGFRB, PEBP1, PEX6, PGK1, PHLDB1, PHLDB2, PI4KB,
PIGW, PIK3R3, PIMREG, PIWIL4, PKD1L2, PKNOX2, PLA2R1, PLCB2, PLCB4, PLCG1, PLCH2, PLEC, PLEKHA5, PLEKHH2, PLEKHJ1, PLXND1, PMS1, PNMA1, PNN, POLE2, POLR2B, POM121, POTEF, POTEJ, PPAN,
PPAN-P2RY11, PPP1R3A, PPP4R1, PPP4R1L, PPP4R4, PREX2, PRKCI, PRKDC, PRMT8, PRRX1, PRSS37, PRUNE1, PSG11, PSMB10, PSMC6, PSMD1, PSME2, PTPN12, PTPN4, PTPN5, PTPRB, PTPRS, PTPRT, PURB, PWWP2B,
PXK, QPRT, RAB13, RAB3IL1, RABEP1, RADIL, RAF1, RAI1, RALGAPA2, RAPGEF3, RB1, RBL1, RBM39, RBP2, RBP4, RELCH, RELN, REV1, RFC2, RGS3, RHBDL2, RHOT1, RHOV, RNASE7, RNF139,
RNF17, RNF213, RNGTT, ROBO2, RPGRIP1L, RPH3AL, RPL23, RPL37A, RPL8, RPS19, RPS23, RPS27, RPS4XP21, RSPH6A, RXRG, RYR1, RYR2, S100A8, SAMD3, SARM1, SCARA3, SCEL, SCN1A, SCN8A, SCRN1,
SCUBE3, SDC1, SELENOP, SEMA5A, SEPTIN2, SEPTIN9, SERPINA5, SERPINB4, SGO1, SH2B1, SH2B2, SH2D3C, SH3PXD2B, SH3TC1, SHANK1, SHISAL1, SIN3A, SIX5, SLAMF7, SLC14A1, SLC15A2, SLC17A6, SLC1A3, SLC25A2, SLC28A1,
SLC30A8, SLC32A1, SLC33A1, SLC36A4, SLC39A4, SLC44A5, SLC5A11, SLC6A5, SLC8A1, SLC8B1, SLC9A2, SLCO1B3, SLCO2A1, SLITRK3, SLITRK5, SLK, SMARCC2, SMC2, SMPD4, SNAPC4, SND1, SNIP1, SNTG2, SORCS3, SORL1,
SP1, SP100, SPATA31A6, SPATA31D1, SPATA31D4, SPEN, SPINT1, SPMIP8, SRBD1, SRP14, SRRT, SS18L1, SSH3, SSR3, SSTR2, ST18, ST8SIA3, STAB2, STAG3, STAR, STARD13, STK11, STN1, STT3A, STXBP5L,
SUGP2, SULF2, SUPT16H, SUSD6, SVIL, SYCP2L, SYNE2, SYT11, SYT4, TAB1, TACC1, TAF2, TAF8, TAS1R1, TAS2R5, TATDN1, TBC1D17, TBC1D22B, TBC1D7, TBC1D9B, TBX6, TCF7, TDRD3, TDRKH, TEP1,
TFDP2, TG, THEMIS, THNSL1, TIAM1, TM6SF1, TM7SF2, TM9SF4, TMC3, TMEM131, TMEM131L, TMEM231, TMEM45A, TMEM87A, TMPRSS15, TNKS, TNRC6A, TNRC6B, TNS1, TNS3, TOGARAM1, TONSL, TOP3A, TP53, TPH2,
TPMT, TPTE, TRAM1, TRAPPC6B, TRIM17, TRIO, TRIOBP, TRIP12, TRMT2B, TRPV5, TSC2, TSHR, TSPAN17, TTLL2, TTN, TTYH2, TUBA3E, TUBGCP5, TVP23C, TYK2, UBFD1, UBN1, UBR1, UBR2, UBR4,
UGT2B15, UMODL1, UNC13C, UNC13D, URB2, USP46, UTP25, UTY, VARS1, VDR, VIPR2, VPS11, VPS54, VRK1, VSTM2A, VSTM2B, VWCE, VWDE, WASF1, WDFY4, WDR12, WDR19, WDR25, WHR1, WSB1,
XPO7, YY1AP1, ZBTB32, ZC3H12D, ZC3HAV1, ZDHHC11, ZFAT, ZFHX2, ZFHX3, ZKSCAN1, ZMAT3, ZMAT4, ZMPSTE24, ZNF124, ZNF135, ZNF17, ZNF174, ZNF175, ZNF189, ZNF195, ZNF202, ZNF227, ZNF252P, ZNF283, ZNF292,
ZNF385D, ZNF416, ZNF417, ZNF454, ZNF471, ZNF517, ZNF518A, ZNF519, ZNF566, ZNF569, ZNF605, ZNF619, ZNF625, ZNF678, ZNF695, ZNF704, ZNF705G, ZNF786, ZNF804A, ZNF92, ZSCAN5B, ZSCAN5DP, ZWILCH

Set: CHAGO-K-1
